Organism: Homo sapiens
Source: miEAA, miRTarBase mature

microRNAs (20):
hsa-miR-1-3p, hsa-miR-125a-5p, hsa-miR-140-5p, hsa-miR-19a-3p, hsa-miR-19b-3p, hsa-miR-206, hsa-miR-22-3p, hsa-miR-29b-3p, hsa-miR-302b-3p, hsa-miR-30c-5p, hsa-miR-3149, hsa-miR-3606-3p, hsa-miR-381-3p, hsa-miR-4282, hsa-miR-4686, hsa-miR-513a-3p, hsa-miR-513c-3p, hsa-miR-587, hsa-miR-675-5p, hsa-miR-9-5p

microRNA set: HDAC4
